# positive regulation of adenylate cyclase-inhibiting dopamine receptor signaling pathway

Organism: Gallus gallus
Source: Gene Ontology annotations
Aspect: biological process
Evidence codes: IEA electronic annotation

Any process that activates or increases the frequency, rate or extent of adenylate cyclase-inhibiting dopamine receptor signaling pathway.

Genes annotated directly (1):
- PRMT5 (protein arginine methyltransferase 5): involved in, IEA

Identifier: GO:1904992
Synonyms: positive regulation of dopamine receptor, adenylate cyclase inhibiting pathway; positive regulation of dopamine receptor, adenylyl cyclase inhibiting pathway; positive regulation of inhibition of adenylate cyclase activity by dopamine receptor signalling pathway; up regulation of adenylate cyclase-inhibiting dopamine receptor signaling pathway; up regulation of dopamine receptor, adenylate cyclase inhibiting pathway; up regulation of dopamine receptor, adenylyl cyclase inhibiting pathway
Parent terms: is a positive regulation of dopamine receptor signaling pathway; is a regulation of adenylate cyclase-inhibiting dopamine receptor signaling pathway
Regulates: positively regulates adenylate cyclase-inhibiting dopamine receptor signaling pathway
